Organism: Mus musculus
Source: miEAA, miRBase Family precursor

microRNAs (2):
- mmu-mir-1843a
- mmu-mir-1843b

microRNA set: mir-1843
